Organism: Mus musculus
Source: TFLink, small- and large-scale evidence

Targets (4):
Arr3 Pax6 Rbp3 Sp4

Transcription factor: Znf513 (zinc finger protein 513)
